GO term: serine-type endopeptidase activity
Species: Candida parapsilosis CDC317
Database: Gene Ontology annotations
Description: Catalysis of the hydrolysis of internal, alpha-peptide bonds in a polypeptide chain by a catalytic mechanism that involves a catalytic triad consisting of a serine nucleophile that is activated by a proton relay involving an acidic residue (e.g. aspartate or glutamate) and a basic residue (usually histidine).
Identifier: GO:0004252
Parent terms: is a endopeptidase activity; is a serine-type peptidase activity
Aspect: molecular function
Evidence codes: IEA electronic annotation

Genes annotated directly: enables, IEA (13):
- IMP2 (endopeptidase catalytic subunit)
- CPAR2_703000 (putative rhomboid protease)
- IMP1 (endopeptidase catalytic subunit)
- CPAR2_804050 (S8 family peptidase)
- CPAR2_602440 (uncharacterized protein)
- CPAR2_102250 (uncharacterized protein)
- CPAR2_804040 (S8 family peptidase)
- PRB1 (Prb1p)
- DAP2 (Dap2p)
- RBD1 (Rbd1p)
- PIM1 (ATP-dependent Lon protease)
- CPAR2_800740 (signal peptidase complex catalytic subunit)
- CPAR2_406840 (S8 family peptidase)
